Organism: Homo sapiens
Source: miEAA, miRTarBase mature

microRNAs (79):
hsa-miR-1234-3p, hsa-miR-1247-3p, hsa-miR-1304-3p, hsa-miR-17-3p, hsa-miR-193b-3p, hsa-miR-197-3p, hsa-miR-214-5p, hsa-miR-25-5p, hsa-miR-3065-3p, hsa-miR-3124-5p, hsa-miR-3160-3p, hsa-miR-3167, hsa-miR-3187-3p, hsa-miR-34b-3p, hsa-miR-3614-5p, hsa-miR-411-5p, hsa-miR-424-5p, hsa-miR-4435, hsa-miR-4438, hsa-miR-4477a, hsa-miR-4487, hsa-miR-449b-3p, hsa-miR-4701-5p, hsa-miR-4716-5p, hsa-miR-4755-3p,
hsa-miR-4772-3p, hsa-miR-4781-3p, hsa-miR-485-5p, hsa-miR-498-5p, hsa-miR-505-5p, hsa-miR-5089-5p, hsa-miR-5186, hsa-miR-520a-5p, hsa-miR-525-5p, hsa-miR-548a-5p, hsa-miR-548ab, hsa-miR-548ad-5p, hsa-miR-548ae-5p, hsa-miR-548ak, hsa-miR-548am-5p, hsa-miR-548ap-5p, hsa-miR-548aq-5p, hsa-miR-548ar-5p, hsa-miR-548as-5p, hsa-miR-548au-5p, hsa-miR-548ay-5p, hsa-miR-548az-5p, hsa-miR-548b-5p, hsa-miR-548bb-5p, hsa-miR-548c-5p,
hsa-miR-548d-5p, hsa-miR-548h-5p, hsa-miR-548i, hsa-miR-548j-5p, hsa-miR-548n, hsa-miR-548o-5p, hsa-miR-548s, hsa-miR-548t-5p, hsa-miR-548w, hsa-miR-548y, hsa-miR-558, hsa-miR-559, hsa-miR-588, hsa-miR-6499-3p, hsa-miR-6500-3p, hsa-miR-6504-3p, hsa-miR-658, hsa-miR-6735-3p, hsa-miR-6748-3p, hsa-miR-6807-5p, hsa-miR-6832-5p, hsa-miR-6871-3p, hsa-miR-6884-5p, hsa-miR-6890-3p, hsa-miR-7107-5p,
hsa-miR-7151-3p, hsa-miR-769-5p, hsa-miR-876-5p, hsa-miR-941

microRNA set: RBM4B
